mitochondrial respiratory chain complex II assembly
Macaca mulatta, Gene Ontology annotations

The aggregation, arrangement and bonding together of a set of components to form respiratory chain complex II, in the mitochondrial inner membrane.

Identifier: GO:0034553
Parent terms: is a mitochondrial respiratory chain complex assembly; is a respiratory chain complex II assembly
Aspect: biological process
Evidence codes: IBA biological aspect of ancestor; IEA electronic annotation

Genes annotated directly (3):
- SDHAF3 (succinate dehydrogenase complex assembly factor 3): involved in, IBA; IEA
- SDHAF1 (succinate dehydrogenase complex assembly factor 1): involved in, IBA; IEA
- SDHAF2 (succinate dehydrogenase complex assembly factor 2): involved in, IBA; IEA
